Pathway: Chlorphenamine H1-Antihistamine Action
Species: Rattus norvegicus
Database: PathWhiz, Enrichment Map gene sets
Identifier: PW057579
Note: members projected from human orthologs

Genes (7):
Gnaq, Gnb1, Hrh1, Itpr1, Nfkb1, Plcb1, Prkcb
